Organism: Homo sapiens
Source: Enrichr library Reactome 2022
Set type: genes taking part in a curated pathway
Resource: https://reactome.org/download-data

Genes (28):
SLCO1B3, UGT1A4, BLVRB, GUSB, GSTA1, SLCO1B1, FABP1, COX15, SLCO2B1, ALAS1, ALB, ABCC2, BLVRA, HMOX1, ABCG2, UROS, UROD, COX10, FECH, CPOX, UGT1A1, HMOX2, FLVCR1, HMBS, ALAS2,
ABCC1, PPOX, ALAD

Gene list: Metabolism Of Porphyrins R-HSA-189445
